PMC5617224-pgen.1007005.s019.xlsx-Supplemental Table S12-Supplemental Table S12 Biomarkers And SNPs Used For Calculating Genetic Scores GS For The Causal Inference And The Mendelian Randomization MR NR3C2
Homo sapiens, Enrichr library Rummagene transcription factors

Study: PMC5617224
Set type: gene sets mined from supplementary tables of open-access papers
Resource: https://rummagene.com/

Genes (21):
- CXCL6 (C-X-C motif chemokine ligand 6)
- RETN (resistin)
- CXCL5 (C-X-C motif chemokine ligand 5)
- CCL24 (C-C motif chemokine ligand 24)
- MMP7 (matrix metallopeptidase 7)
- CHI3L1 (chitinase 3 like 1)
- CXCL10 (C-X-C motif chemokine ligand 10)
- MICB (MHC class I polypeptide-related sequence B)
- CD40 (CD40 molecule)
- IL2RA (interleukin 2 receptor subunit alpha)
- IL17RB (interleukin 17 receptor B)
- CCL4L1 (C-C motif chemokine ligand 4 like 1)
- IL6R (interleukin 6 receptor)
- MICA (MHC class I polypeptide-related sequence A)
- CCL4 (C-C motif chemokine ligand 4)
- CCL4L2 (C-C motif chemokine ligand 4 like 2)
- MMP10 (matrix metallopeptidase 10)
- MMP12 (matrix metallopeptidase 12)
- MPO (myeloperoxidase)
- MIA (MIA SH3 domain containing)
- AGRP (agouti related neuropeptide)
